Organism: Macaca mulatta
Source: Gene Ontology annotations
Aspect: molecular function
Evidence codes: IBA biological aspect of ancestor; IEA electronic annotation

Genes annotated directly (1):
- OPRM1: enables, IBA; IEA

GO term: beta-endorphin receptor activity
Combining with beta-endorphin, and transmitting the signal across the membrane by activating an associated G-protein. Beta-endorphin is a peptide, 31 amino acids long, resulting from processing of the precursor proopiomelanocortin (POMC).
Identifier: GO:0004979
Parent terms: is a melanocortin receptor activity; is a G protein-coupled opioid receptor activity; is a neuropeptide receptor activity
